Organism: Homo sapiens
Source: Orphanet rare diseases and associated genes

Associated genes (2):
- PSAP (prosaposin): disease-causing germline mutation(s), PMID:15773042 PMID:20301416
- GALC (galactosylceramidase): disease-causing germline mutation(s), PMID:20301416 PMID:23319190

Disease: Infantile Krabbe disease
Identifier: ORPHA:206436
Parent terms: is a Krabbe disease
